Macroglossia
Homo sapiens, Harmonizome dataset DisGeNET Gene-Disease Associations

Increased length and width of the tongue. (Human Phenotype Ontology, HP_0000158)

Link: https://www.disgenet.org/browser/0/1/0/C0024421
Set type: disease
Association: gene-disease associations curated from genetic association studies
Measurement: genetic association by data aggregation from genome-wide association and other genetic association studies

Genes (108):
SDHB, POMT1, VPS33A, THRA, TG, POMGNT1, DVL3, FIBP, GAA, HEXB, AMPD2, THRB, TRMU, PQBP1, SLC5A5, PIK3C2A, NKX2-5, PTEN, UBE3A, MED13L, TSHR, BAZ1B, CCDC47, CRPPA, DUOX2,
MAP2K1, TRAF3IP2, ATP6V1B2, FOXE1, EHMT1, LIMK1, WNT5A, NT5E, GPR101, PIGS, HRAS, TPO, IGF2, INPP5E, CTSC, ZBTB24, ARSB, KCNQ1, NKX2-1, SMARCA4, CUL4B, CLIP2, DNMT3B, LARGE1, GTF2I,
SPRY2, PEX1, SETBP1, GMPPB, SDHC, GNPTAB, ARID1A, FOXG1, PLAGL1, GPC3, SGCG, FUCA1, GATA1, PSMB8, CDCA7, GTF2IRD1, TRHR, FKRP, ATRX, TBL2, SDHD, IFT140, KLLN, ROR2, RNF125,
ERLIN2, AKT1, HELLS, CDKN1C, SLC26A4, IDS, FDX2, RFC2, IYD, AIP, SEC23B, IDUA, POU1F1, LAMA2, PIGW, ACTB, DVL1, MAN2B1, SNIP1, KCNH1, PIK3CA, ABCC9, POMK, GPC4, POMT2,
ELN, AGA, ALG8, FTO, TSHB, SMARCB1, DUOXA2, PAX8
